GO term: regulation of ubiquitin protein ligase activity
Species: Mus musculus
Database: Gene Ontology annotations
Description: Any process that modulates the frequency, rate or extent of ubiquitin protein ligase activity.
Identifier: GO:1904666
Synonyms: regulation of protein ubiquitination activity; regulation of ubiquitin ligase activity
Parent terms: is a regulation of ubiquitin-protein transferase activity
Child terms with annotated genes: negative regulation of ubiquitin protein ligase activity (4); positive regulation of ubiquitin protein ligase activity (5)
Aspect: biological process
Evidence codes: IMP mutant phenotype; ISO sequence orthology

Genes annotated directly (5):
- Epm2a (epilepsy, progressive myoclonic epilepsy, type 2 gene alpha): acts upstream of or within, IMP PMID:28063983
- Bsn (bassoon): involved in, ISO
- Dnm1l (dynamin 1-like): acts upstream of or within, IMP PMID:28063983
- Pclo (piccolo (presynaptic cytomatrix protein)): involved in, ISO
- Cdkn2a (cyclin dependent kinase inhibitor 2A): involved in, ISO

Further genes annotated to more specific terms (9):
- Fbxo5 (F-box protein 5)
- Usp44 (ubiquitin specific peptidase 44)
- Mad2l1 (MAD2 mitotic arrest deficient-like 1)
- Mastl (microtubule associated serine/threonine kinase-like)
- Fzr1 (fizzy and cell division cycle 20 related 1)
- Ube2s (ubiquitin-conjugating enzyme E2S)
- Mad2l2 (MAD2 mitotic arrest deficient-like 2)
- Cdc14b (CDC14 cell division cycle 14B)
- Cdc20 (cell division cycle 20)
